# cellular ketone body metabolic process

Organism: Homo sapiens
Source: Harmonizome dataset GO Biological Process Annotations 2015
Set type: biological process

The chemical reactions and pathways involving ketone bodies, any one of the three substances: acetoacetate, D-3-hydroxybutyrate (beta-hydroxybutyrate) or acetone, as carried out by individual cells. Although 3-hydroxybutyrate is not a ketone, it is classed as a ketone body because it exists in an equilibrium with acetoacetate. Ketone bodies may accumulate in excessive amounts in the body in starvation, diabetes mellitus or in other defects of carbohydrate metabolism. (Gene Ontology, GO_0046950)

Genes (8):
- ACAT1 (acetyl-CoA acetyltransferase 1)
- BDH1 (3-hydroxybutyrate dehydrogenase 1)
- HMGCL (3-hydroxy-3-methylglutaryl-CoA lyase)
- HMGCLL1 (3-hydroxy-3-methylglutaryl-CoA lyase like 1)
- HMGCS2 (3-hydroxy-3-methylglutaryl-CoA synthase 2)
- OXCT1 (3-oxoacid CoA-transferase 1)
- OXCT2 (3-oxoacid CoA-transferase 2)
- SLC27A5 (solute carrier family 27 member 5)

Link: http://amigo.geneontology.org/amigo/term/GO:0046950
